Organism: Arabidopsis thaliana
Source: AGRIS AtRegNet (part 2 of 5)

DAP-seq targets, PMID 27203113, continued:
AT1G56140, TRS120, AT4G07454, AT2G11140, AT3G45710, TET7, AT1G22660, AT4G21930, AT3G24830, AT5G48140, AT1G15002, AT3G47670, MSL5, AT3G15120, AT5G28550, TRFL5, AT1G74510, CESA1, AT2G36485, PFA-DSP1, CYP71, AT1G76460, LAC10, AT5G51300, AT2G10800,
HB21, MIR159b, CHLM, AT2G14692, AT4G39952, AT2G26865, BPM3, DDF1, AT5G20740, AT1G50470, AT1G68238, SEOR1, AT5G30102, AT2G10510, FNR2, AT5G52220, GASA5, WRKY9, AT5G65290, AGP41, MIRO1, AT1G23205, AT3G49668, SDG4, AT1G05835,
FLP1, AT3G60520, ABCG40, AT1G58235, ATCSLC08, MEF21, HEMA2, PXN, TRN2, GOS11, AT3G08640, ARI8, AT3G47100, MYB37, AT4G26620, AT4G23520, AT2G40400, BOR5, AT1G30020, AT3G61610, AT2G41380, AT1G31370, PnsL4, LBD38, AT5G28885,
FMO GS-OX5, NTMC2T6.1, AT1G68970, NADK1, QRT2, AT1G35660, AT5G25820, AT3G24030, AT3G06310, AT2G40250, Mfl1, CSY2, AT4G01995, PBL1, GUS3, WRKY7, AT2G02840, AT2G34610, AT5G38460, AT2G15840, ATL8, AT3G49030, AT4G14160, AT2G25312, FIO1,
ABCG3, UBP1B, AT3G55160, AT1G64625, AT5G40640, AT1G14630, AT4G08485, MPK14, AT1G44970, AT5G07590, AT1G09500, LARP6a, GSTU13, AGP27, AT1G78210, AT4G19006, AT2G19360, NRT2:1, LBD18, ASN1, AT3G58230, ANT, BPC4, WAVH1, ARCK1,
AT5G32408, EXL5, AT2G33400, KNAT3, CDKB1;1, AT1G49740, AT1G79245, AT5G61290, AT1G55260, AT1G74330, AT1G08315, EMB3003, AT4G02950, GRP14, AT1G45110, PRK6, PGSIP1, AT3G30841, AT3G62950, CAM1, AT5G45910, CYP71B9, AT5G24810, PLC1, mtHsc70-1,
SPR1, AT2G32310, AT5G30490, AT1G70080, AT5G16960, GH3.3, AT4G22505, AT1G08160, SWAP70, UVR3, AT1G42310, AT3G48390, p24delta5, MEB1, AT3G06980, AT3G53960, AT4G35130, AT4G27850, AT3G18950, AT4G01335, MYB57, PUB54, AT5G51410, AT1G51090, AT3G33070,
AT5G65990, KT1, NRPD7, AT3G12030, AT3G33121, RR19, AT5G64110, SLO2, AT1G19320, SNRK2.5, AT1G52370, AT2G29930, AT3G44580, AT3G08840, AT1G57630, AT1G56720, LSM2, GH9B6, AT5G33624, KNAT4, MPL1, AT4G13720, WRKY35, AT5G16210, AT2G07395,
TLP7, PUB8, AT3G55470, AT3G13840, AT3G12930, EIR1, AT4G18372, AT2G35360, AT3G29736, AT1G64142, U60.2F, PIP3, AT1G49140, AT5G52450, LEA4-5, CLV3, AT4G39230, AT5G51795, 3BETAHSD/D2, AT2G29620, ATSBT5.2, NAI1, ACA8, AT2G35050, AT1G73380,
AT1G18850, PGGT-I, AT1G37035, AT2G42560, AT2G47640, AT4G38860, UBC12, AT2G18070, PARP2, UBP19, AGF2, AT4G30790, AT1G43387, AT4G00305, RUG1, AT3G44380, AT3G05165, ATXRCC1, TPPF, BBX10, AT1G62075, AT2G32130, CRK29, ALDH2C4, EXO70C2,
AT5G28180, NPQ6, PME38, GSL03, AT5G49138, 3BETAHSD/D1, AT5G35580, AT3G48235, AT3G18930, AT4G34480, PTL, SDN2, AT1G04910, CBSX3, ABCG5, MEE47, AT1G19130, CAT1, IAA1, AT1G34750, AT5G40290, TLP11, AT2G07200, ABCG19, LPPepsilon2,
CERK1, GH9B18, AT4G10780, AT1G55964, RABA1i, AT4G09750, PPCK1, sks18, AT1G30880, AT2G10256, AT5G28730, AT5G05530, FBP7, AT1G15670, AT1G17630, AT3G27480, AT1G76980, AT1G37210, MYB72, GH9B12, AT5G01660, AT5G43520, AT1G14686, COQ3, AT2G33640,
AT2G37890, MYC3, TSF, UBP16, AT2G05220, AT3G26010, AT4G09560, AT3G25233, AT5G25850, AT2G36030, EMB1030, AT4G02740, AT3G27331, AT1G15940, AT3G58560, FRO2, AT3G28315, AT3G21040, HEN1, HVA22K, PAT1, SK20, AT4G39290, SLP3, RTFL7,
AT5G45880, tny, AOX1A, AT1G08400, AT1G24130, GLR2.9, AT3G18450, AT5G34860, AT5G49040, AT5G59330, BSL2, AT1G14640, SCL28, MYB15, AGL83, AT4G10507, AT5G41750, AT4G18422, OPT1, AT3G21600, BCS1, AT3G26483, NIP7;1, SEP1, PKS4,
MEE40, EMB3012, AT3G58310, AT5G13900, AT3G13433, AGL66, AT1G50050, AT1G65490, TIP1, AAR3, AT5G33715, AK-LYS1, PUX5, ROT4, ABCB15, ARI13, AT4G13263, AT2G46050, ROPGEF3, AT2G23450, AT1G37100, AT1G73860, LTP5, TFL2, AT5G28253,
NBS1, ABCI15, AGP26, AT1G09690, Haspin, AT4G06579, AT1G04200, AT5G39560, IAA5, ATG8D, GDU4, AT3G60450, PA200, RTL1, MSI1, GDPD2, AT5G22730, ATS, AT5G45540, SUVH3, AT2G25420, AT1G18310, AT3G25060, PAP11, AT2G40600,
GRP5, AT3G18640, AT5G55131, AT1G55535, XIB, AT3G22210, FAR1, AT3G44325, ALB3, AT3G42470, MNS3, ATWHY2, BZS1, PR4, AT3G24480, KP1, AT5G62080, AT2G07360, AT3G47380, MYB16, AT1G50750, AT5G19900, SK32, AT5G14890, AT2G01330,
NUDT22, AT3G42050, AT1G23500, POLD3, AT1G72230, AT3G13672, AT1G55830, NFU1, ABA3, AT2G31390, AT1G79470, AT4G37420, AT1G61665, AT1G62981, AT4G15056, AT1G29220, AT2G45010, AT3G10585, AT3G43652, KIS, ORG1, AT3G45120, AT4G00467, PAP29, AT5G18260,
AT1G30540, AT3G12730, BCAT4, ATM, AT1G71865, AT3G21810, AT2G06750, CSY1, SAUR36, AT1G47497, RTFL19, AT5G66010, AT4G28370, AT5G48110, YUC3, AT3G43540, AT5G38820, SUT2, AT4G01865, AT5G13970, AT1G76360, AT4G06598, AT3G29037, AT2G18530, ATAUX2-11,
AT5G36296, AT5G55565, AT3G29260, CPK16, NRPD1A, AT5G43310, AT5G59680, AT4G06654, TPR5, AT5G01200, AT1G29240, AT5G04500, AT1G47830, OTP82, PLIM2b, PIP2E, ADF2, AT4G30180, CSN5B, PKT4, AT5G61670, KCS12, ABCG22, AT1G31850, AT3G18050,
emb2738, AT1G68585, AT3G43120, RBL7, AT4G20730, WNK4, AT4G32950, AT1G53200, TPS7, APK, AT5G16230, HIR1, AT4G28790, AT1G04645, AT3G61870, AT4G27620, CYP707A4, SBP1, AT5G52010, HTA11, PREP2, AT3G24250, AT4G39840, AT2G06180, NAC058,
AT3G61826, AT1G53640, AT5G25200, GALS3, AT1G08350, AT1G36330, AT1G27170, AT5G35810, AT5G44410, cwINV4, AT1G18335, RPL18AA, HEN4, AT1G20320, AT2G45161, ABCG6, AT2G30270, AT3G32340, SOT7, ZW9, AT2G23530, AT5G22560, ABCF2, AT2G17970, MIR172c,
AT4G08570, AT3G11770, AT2G33180, AT5G31845, MKK9, AT1G53370, MYA1, GAD, EDA8, AT2G36340, PTB3, AT4G33230, AT2G44420, CYP91A2, AT2G14550, AT3G30818, AT3G43180, FAD2, FLA17, ECT3, AT2G14710, AT2G11522, CYP71B3, AT5G47350, SRS7,
AT2G14095, AT5G26790, AT3G11970, PRMT3, AT2G16550, AT3G50825, AT2G42670, AT5G61890, AT3G16560, TRXF1, AT2G15810, AT5G43540, YUC11, AT4G12840, AT3G50160, MYBR1, AT5G10830, AT4G15075, AT4G10130, UMAMIT34, AT5G55510, CK1, PHB2, AT4G32700, AT3G59020,
AT3G14200, AT3G49910, AT1G62650, AT1G17360, LPR2, AT1G23670, HA7, AT3G15890, AT4G01703, AT4G08336, LSM3B, AT5G23235, AT3G42770, CAF1, ADT5, ZFP2, AT3G44820, ATATH8, MYB94, CRK27, AT1G74580, ENODL9, AT2G41730, AT3G05160, AT1G70220,
AT1G71290, UMAMIT13, TAR1, AT3G47510, AT4G26340, PRP40A, AT1G76740, PFK6, AT1G77340, OFP16, AT2G36920, AT5G05435, AT5G16070, AT5G17720, AT5G19970, AT3G17060, MIR156c, MAC5C, AT2G02590, AT3G50710, PDIL5-1, SK13, AT1G01390, AT1G11150, AT3G57785,
RPP13, AAE13, AT2G36854, FQR1, CAT2, KCS5, ZFP11, AT1G77790, CYP81D3, PE11, GolS2, SAUR24, MAPKKK18, MIR169h, MTHFR1, APO2, AT5G45469, IRE, AT1G47450, AT5G52580, AT5G63225, GIP2, GSTU22, AT2G37800, HDA9,
MAK10, AT1G32172, AT1G67130, ALMT6, AT1G11060, FHY1, AT1G05220, FAF2, UMAMIT15, AT5G01050, DUF6, AT5G62350, AT2G20921, FIB4, AT1G67035, AT1G18735, PRPL35, NAC2, AT1G57850, AT1G67600, PKP-ALPHA, CID11, AT3G16780, GGPS3, AT4G14730,
RCD1, SLAH4, PP2C52, AT2G27200, TSB1, SHT, CYP81F2, KINESIN-13A, AT1G18120, AT5G40790, AT2G34030, AT4G15755, AT5G02140, AT5G53500, AT2G25460, AT2G45685, AT1G24010, AT4G22066, AT5G35555, WRKY49, AT2G46420, AT2G44370, AT5G62140, AT2G15850, AT1G78170,
AT2G13050, RHS8, AT3G58193, AT1G27400, ELF7, AT4G26005, AT2G02430, AT5G45775, AT3G46430, RAB8C, NUC, AT3G47875, PRAF1, AT2G18970, YDA, AT3G03330, AT1G11070, AT2G43090, TOZ, AT1G57830, AT5G40090, AT3G26070, NF-YB12, CCR4, AT4G35070,
EMB1144, AT2G18560, AT4G17100, ARC5, UMAMIT11, AT3G47010, AT1G21630, pde194, OMR1, AT4G25550, AT2G15860, PDLP2, AT5G45120, AT1G77520, AT1G44840, AT2G32750, LHCA3, TBL2, AT1G29965, TDR1, AT5G23200, ARF1A1C, AT4G36580, AT2G17442, SNRK2.4,
AT1G70200, AT4G12050, AT4G13990, PYL3, emb2742, LOX2, AT4G15270, AT1G43330, COL1, AT3G61571, AT5G63087, AT1G14210, AT4G17830, SVL2, AT3G30416, AT5G45650, AT2G36090, PGAZAT, TOE2, AT3G07190, CER1, AL6, ZFP1, HAC5, AT4G06650,
AT3G56880, SD1-13, AT3G27800, RP1, HSD2, FRO7, AT3G47190, AT1G60770, SHI, AT5G32690, FUT3, AtIPCS1, AT1G21940, AT4G18250, AT1G20460, AT1G64850, CYCP4;3, AT4G29281, AT1G57580, AT3G25910, NRT2.4, AT2G04170, AT5G25955, AT2G15880, ALDH3I1,
AT3G62180, RALFL22, AT5G62240, AT2G25482, SAG13, AT2G01410, AT2G28085, AT2G39795, AT3G12640, NET2B, AT3G15650, AT2G38580, EMB3126, PRF5, AT1G27660, PSAT1, AT1G54035, AT1G24068, AT1G30960, AT4G10160, AT3G47890, SPL7, AT4G17620, AT4G25800, ATTPPA,
XBAT31, AAT, AT1G67850, LRR XI-23, AT3G13700, AT1G18660, AT5G08650, AT1G71970, ERD10, GSL12, LCR24, XYP2, AT4G28960, AT4G32160, AT4G11355, DES-1-LIKE, AT1G03545, AT3G44640, AT5G64710, AT4G28815, AT3G44510, SGR4, AT5G02385, ATHM3, AT3G27110,
AT2G42770, AT4G39170, MYB108, OBE2, AT1G62500, AT2G14288, AT3G23680, GSTF5, AT2G41745, AT2G39520, AT5G29560, SHW1, MEE27, AT5G25360, AT1G50732, AT4G11160, AT5G36223, CLE27, AT4G15670, AT4G38300, AT4G02325, SAG12, AT1G30830, HINT 2, AT5G57330,
AT1G57540, IRX14-L, LTI78, AT5G51890, AT1G07440, SBT3.5, AT2G14030, AT3G55252, AT1G66990, AT3G10575, AT4G24860, AT4G32820, GRXS13, AT2G39870, CAS1, LAC16, TRXF2, EBS3, PP2-A3, AT2G03972, AT1G71910, AT4G23460, GMI1, AT5G24250, CRY1,
AT3G55290, AT3G03680, AT1G25390, ABCG26, ARO2, AT2G15100, AT1G55000, KUOX1, ProT3, AT1G26911, HB-2, AT3G02840, EMB269, AT5G36200, GH3.9, DET2, GRF11, AGP5, AMS, AT5G07730, PSI-P, AT1G54890, UMAMIT12, LCR21, PUM7,
AT2G28605, TIC, AT1G09190, AT1G61090, AT3G04717, SGT1A, LOS2, AT2G19060, AT1G31300, AT5G40140, AT5G57960, BCA5, AT1G40470, AT3G54250, AT5G40910, AT5G30189, NUP1, APC7, AT4G29620, PFK3, AT3G53630, GAE1, AT5G17130, AT4G18060, AT1G70420,
AT1G53380, AT1G22860, ABA4, GER3, PRA1.B4, AT3G14710, AT1G22460, AT3G22800, RABA1f, AT5G55893, AT5G22620, VRN1, AT1G42460, AT4G09950, WRKY19, AT1G57730, AT4G37620, AT3G20590, UBP2, AT2G23870, AT5G60400, RAD23C, AT1G74730, AT5G27845, AT1G60670,
RHS17, AT1G12080, AT3G29769, AT5G65540, AT1G47783, AT1G65560, LPD1, AT5G14920, AT2G06710, AT3G18180, UBQ3, AT1G35270, AT2G05540, AT2G39260, HSP60, AT2G19806, LOX5, LOG5, ZIP6, AT4G36550, AT3G49840, AT5G01380, AT2G05400, UXS5, AT3G15980,
AGL44, AT4G17670, AT3G17520, AT4G27480, AT5G36002, AT3G61790, AT2G21510, AT3G47850, PGP1, JAG, MIR169b, AT1G69710, PHO2, G6PD6, MYB120, AT1G20230, NAP1;4, GLN1;5, AGD4, CYT1, AT4G14815, AT4G31460, AT5G03900, AT1G54530, AT2G47560,
NAC099, AT5G23510, AT3G23270, NAC095, AT3G22530, AT3G29790, AT5G54420, AT3G54450, AT5G24600, AT3G61210, AT1G64540, AT1G06990, EMB3136, AT5G23890, AT4G11930, AT2G27770, AT3G12010, AT3G20015, RTFL4, AT4G10520, CVP2, IBM1, AT1G32910, AT4G14305, AT4G18970,
LUG, HXK3, AT4G18420, AT5G50180, ChiC, AT4G27790, AT5G18740, AT5G51812, AT5G39990, MEA, AT1G73450, AT5G38040, QRT3, AT5G24840, AT1G18770, BRCC36A, AT4G09430, TRM14, CTR1, AT3G59940, PUB39, AT2G32210, ELM1, AT1G47465, AT2G37600,
AT1G02060, FBA7, AT1G55360, CRD1, AT5G25451, AT5G04970, AT2G07310, AT5G09655, AT2G32710, AT3G19595, AT1G11360, ADH1, AT5G24190, AAE3, AT4G06534, AT2G20070, AT3G10260, AT5G03030, AT3G01300, AT4G39700, AT3G16590, AT3G58196, AT5G49900, AT1G19210, AT5G35460,
AT2G23230, AT5G63080, AT5G39240, SMT3, PnsL2, IDD16, FAB1B, LECRKA4.3, AT5G09876, AT5G45060, AT5G07170, ERD14, HPT1, CER7, TBL8, AT3G03290, AT4G27700, LCR86, UBC4, AT3G06610, AT2G35330, TMM, MAN6, MSH4, GRF1,
AT4G06483, AT2G24360, AT2G36480, AT3G29410, AT1G42852, AT3G27360, AT5G66050, AT3G62988, AT5G13360, AT5G32702, NUB1, AT4G07720, G4, AT3G42717, AT3G12775, AT2G07530, AT4G36470, WRKY69, DOF6, BIO1, AT5G55600, AT1G80850, MIR447a, AT2G22760, LPLAT2,
TIM23-3, RCK, AT2G07320, MSH7, AT2G30760, AT1G55660, AT1G13640, AT1G63300, TKI1, AGL12, AT1G48325, SKU5, ATERDJ3A, ATG6, XXT3, AT1G01453, FLS1, AT1G34160, VIM1, UTR5, AT4G17010, TCP24, AT5G22200, CYP705A9, KAO2,
ATOEP16-2, AT1G53420, AT2G26690, AT3G07230, CRN, AT1G19880, AT5G11650, AT3G45443, AT1G20520, AT5G03460, FIB, HMGB6, AT2G13850, AT5G41840, ROPGEF8, AT1G02370, CAD1, AMT1;3, AT1G61890, AT2G44780, AT3G57580, AT1G25420, AT1G16950, AT3G47940, bHLH071,
AT4G13100, EXO70B1, AT1G71870, AT2G42150, APL3, AT1G01710, AT5G15660, DGK6, AT3G33181, AT5G06490, ETP1, UBC35, PAP16, AT3G24200, AT1G10390, PXY, RDR2, RR10, PEN2, AT5G53620, AT2G45720, ZAC, CXE5, YUC9, AT4G16490,
AT5G61710, AT4G13840, CP31B, MIR405d, ACT4, AT1G45545, AT4G10695, CSLG2, SUMO3, AT1G79010, NIT2, AT4G00560, AT1G19485, PAP2, AT2G16690, AT1G75730, GLK2, LBD7, AT5G02640, AT4G26280, DIM1A, GAMMA-TIP, AT3G04230, DIS2, LRB1,
AT3G43158, ASG4, SWEET11, AT4G37295, CYP96A14P, AT3G25160, AT5G60670, AT5G48020, AT2G44930, AT1G75530, AT4G01240, BHLH32, AT3G05610, ACR8, AT5G43440, ESP1, AT1G67340, AT1G69550, AT5G48060, AT1G21528, CNGC6, AT1G15772, bZIP43, AT2G17785, PUP19,
AT3G42763, AT4G19090, AT5G32619, AT3G60590, AT1G43723, AT2G36240, RPL21C, PLA2-DELTA, AT4G34550, AT1G30016, AT3G01730, AT4G03835, 3xHMG-box1, HAT1, MIR158b, AT5G58750, GH9C3, AT3G32047, AT4G06595, KIN10, SAC9, AT3G30650, AT1G28530, AT5G21910, PDIL2-3,
OSB4, CHAL, AT5G10310, AT1G08580, AT5G60700, AT4G26095, AT3G48970, AT4G13495, KLCR1, AT5G18640, LEJ2, ELP1, GolS3, YUC8, AT2G18490, WRKY12, ANN5, AT5G49500, AT5G32875, HEB2, AT1G55950, AT1G56045, AT5G61390, CB5-A, TOC75-IV,
AT5G55440, AT4G39795, CUL2, AT1G64380, AT4G09130, AT3G22070, TGA10, EMB3147, ING1, AGL33, AT3G04970, MAT3, AT2G41760, AT3G13480, EXL6, PRK1, AT1G61850, LYC, AT3G12981, AT5G40630, AT4G17810, BGLU14, ILR2, NCRK, ENODL8,
AT3G46850, UGD1, EMB3114, MYB51, AT4G07933, CAM8, AT3G48195, AT2G03770, AT5G60080, TET14, AT3G55310, RPL5B, AT1G23470, AT1G64340, AT1G80020, AT5G66053, WNK5, PI4K GAMMA 1, AT3G29180, CPK34, AT4G04120, AGB1, KCS18, AT4G08115, AT5G12350,
LUP1, AT4G19930, ASN3, AT5G28920, AT4G32860, AT4G22800, AT5G06970, AT5G07430, NAC057, FOLT1, AT1G21770, AT4G18380, TBL21, AT1G51560, CRK24, EMB2654, AT5G47070, AT1G40091, AT2G37950, AT5G01720, RPN10, AT4G10140, AT3G14280, AT3G63233, AT3G25150,
AT1G13755, BLH5, AVA-P4, AT3G51360, AT3G15460, AT5G36260, AT1G55220, PDE331, AT1G13930, AT5G53810, SAC3A, AT1G80950, AT1G80640, AT2G05830, ALC, EBS1, AT3G58060, TPR7, UBP25, AT1G35537, AT3G63095, AT1G57710, UBP13, BTR1L, AT3G22250,
AT1G23700, BAM3, AT5G35736, AT1G45020, BGLU32, CESA6, AT3G62890, EXPA13, ABIL1, AT3G59300, SSP4, AT3G45243, AT2G21360, AT2G26200, SWP, AT2G34340, AT2G38350, AT5G55508, AT1G27520, SKP2B, AT3G06160, AT3G07830, SFP2, LCR57, PPa2,
NRPB3, CAT3, AT3G21371, NRPB10, AT2G04046, EDA12, AT1G67530, AT3G46410, AT4G06648, HAT3.1, AT3G33130, ACR4, AT3G42910, HGL1, NAGK, AT2G37840, AT5G51590, AT3G63240, AT1G69030, AT4G10414, HA1, AT2G16790, AT3G50400, AT1G36925, AT1G65690,
AT2G30060, BGAL12, AT1G14450, AT4G22592, AT1G63480, AGL103, BGLU24, AT4G15660, RanBPM, TAF4B, AT5G02580, AT5G27370, AT4G14610, AT1G05240, AT1G01570, AT3G57890, RBL2, AT3G18600, CYP76C4, EXPA21, AT1G06580, FT1, AP1, NRT2.7, PID2,
AT1G26520, KEU, AT1G53635, AT3G45040, MYB93, PHT4;2, AT1G60160, MED31, AT5G03120, AT1G66610, YSL5, AT5G18460, AAP8, AT1G44180, BLOS2, AT2G24670, AT2G24400, AT1G58050, SIP1, AT2G03934, AT3G21940, AT4G17680, AT4G36520, AT2G16575, AT5G08400,
AT3G30456, AT5G35732, AT5G01870, MAPKKK21, UMAMIT19, AT1G03280, AT4G26770, RAP2.1, AT3G20220, AT3G28220, AT3G41979, AT1G61030, AT4G02010, AT1G66245, PSY1, AT3G20150, AT2G31725, AT3G13130, AT1G69610, SDT, AT4G12490, TIP5;1, XIE, AT4G35510, AT5G46270,
ATE1, AT5G46915, P5CS2, AT5G23760, AT3G49070, AT2G14980, EXPA20, AT5G35777, APC6, RTFL3, CYP706A1, AHL22, AT1G19490, LCR75, AT3G54290, AT1G76960, AT4G09970, ATOBGM, GLR2.7, AT1G30350, AT1G69350, AT5G35960, AT4G33940, GPCR, AT5G09890,
AT2G33630, AT3G27770, TAF5, AT3G28790, AT5G45490, AT5G16900, AT4G02340, AT1G67310, AT1G67180, AT1G73090, AT5G23970, ZFWD1, AT1G34330, AT1G50603, AT2G28810, AT3G11510, MBD6, RFO1, SKP1, AT2G45390, AT3G13770, RLP12, CYCB1;5, AT5G52980, EMB1674,
AT3G49200, AT1G13240, EMB93, PBC2, OPR3, GLR2.4, AT5G33533, BRX-LIKE3, AT2G21350, AT5G41950, AT1G56620, MIR169c, RAN3, AT3G23760, AT4G01200, MIR167b, EML3, TET15, HVA22J, AAS, DSS1(I), ORP4A, AT1G72140, arpc2b, AT5G51950,
AT4G16260, AGL21, AT2G25410, RALFL27, AT5G15300, AT5G64180, AT4G26240, AT1G32360, MYB95, LTP2, AT5G39090, AT3G20870, PLE, AT3G51090, CYP706A5, AT1G69360, AT1G69828, PCN, AT1G59690, AT4G14390, AT1G29790, AT5G52355, AT5G63370, AT1G09060, SDE3,
AT4G19112, UMAMIT8, CHX9, TOP1ALPHA, AT2G03460, AT3G03550, AT2G44030, MED19A, AT1G42400, GCR1, AT5G55507, AT1G61880, AT1G33790, AT4G11655, CCR2, WRKY55, ANAC087, AT5G11470, ACD32.1, SOG1, AT5G50220, AT1G52070, pPLAIIIbeta, AT1G18270, AT4G26390,
AT4G25040, AT4G11393, AT4G05584, AT5G21940, UBL5, PUB17, SUVR5, AT4G15470, AT3G43357, AT5G16453, AT5G16360, CPK22, AT2G15770, AT5G28523, AT1G16515, AT5G61300, CYCP3;2, AT3G17070, AT5G09760, AT4G24290, AT1G26900, AT5G62930, AT5G13760, AT5G41614, EEL,
AT1G30475, COBL7, AT3G49130, AT4G05087, AT1G26130, ABCI13, AT5G18610, GYRB1, AT5G53690, AT1G51250, AT2G42320, AT5G21110, KEA1, AT5G45190, AT1G01310, AT4G02820, PSBO2, AT3G06340, PAS1, CLPB4, VPS24.1, PBE1, NRT1.7, YAB3, AT4G23635,
HCF208, ATSPO11-1, EX2, AT1G11850, AT5G49130, LCR33, AT5G02000, AT1G58150, WRKY48, AT5G22860, ECT2, AT3G57800, AT5G49060, BRXL1, AT3G04830, AT1G47570, ZIP3, AT1G05805, STOP1, SUVH9, DPB2, AT3G05345, AT2G07230, GNL1, AT3G58570,
AT5G63180, AT1G62170, NRT2.3, AT1G49610, AT4G32765, cwINV6, AT5G46840, AT1G73580, AT4G16870, AT5G65130, SRC2, AT1G36078, AT3G42570, AT1G51805, LBD39, AT3G23860, AT1G21730, AT3G07310, TET6, AT3G05685, AT1G36620, TPX2, AT3G55605, CHX12, GDU1,
AT3G15180, AT5G65180, AT1G34200, AT5G14910, HAI3, GAMMA-VPE, CYN, AT4G39420, TPK1, AT5G55450, AT5G02070, AT4G27052, TT5, AT5G42850, AT5G67490, AT3G53965, AT5G35180, GH9A1, AT5G63070, AT5G28470, CRK12, PPC2, AT1G09980, AT2G41415, ERF2,
AT4G21420, AT3G05460, AT5G67290, AT4G22390, AT1G51980, ALDH22A1, ABCB7, AT4G16670, AT5G38650, AT2G19130, RLM3, SAMBA, DAD1, AT2G38250, AT1G21326, CPK18, SMC6A, AT5G43725, AT3G18310, AT2G05330, PDX2, AT4G13265, AT4G10650, AT5G38010, AT1G67580,
AT4G05632, AT4G29680, AT4G09920, ADL6, AT5G45590, PTEN1, MPK9, AT2G35345, AT1G10385, AT1G07680, NFD2, GSL05, AT4G10440, NIA2, AT4G16155, CNX1, HSFA1D, AGL24, CYP71A21, CYP71B24, UMAMIT41, WIP1, LRX2, EXO70F1, AT4G29240,
AT3G26720, AT1G50820, TKL, AT1G22720, AT5G24490, RUL1, AT4G03410, AT3G62710, ARF16, UNE9, emb1381, AtCDC48C, AT1G12423, AT4G37440, NAC016, AT1G26890, AT4G06642, AT3G11470, TI1, PME5, AT1G60070, AT3G44240, SCL33, YSL6, AT1G61260,
AT5G28515, EMB3142, AT5G37540, AT5G07260, AT1G22040, LCR35, AT4G23820, TRM17, AT5G62730, AT5G08630, IRE1-1, AT1G57670, AT1G60200, NHX4, AT3G24460, AT1G73980, AT5G50310, 3xHMG-box2, LUP2, AT5G38360, ABCB22, MIF3, AT2G39540, AT3G04500, AT4G30250,
AT2G24600, AT5G48660, AT3G10114, AT1G52120, AT1G51175, SCR, AT2G16367, mSFC1, TAA1, AT4G25315, PES2, AT2G43960, TBL16, AT5G63065, AT3G53990, SSI2, CLE19, AT5G19440, CYP71B11, AT5G19590, AT4G35025, RING, AT5G46417, AT1G05780, AT2G14060,
AT5G67411, AT5G34820, AT1G06690, YUC4, ALA3, SR45, GLX2-4, AT2G31540, AT2G22905, AT2G11530, AT5G54930, AT3G29156, PWD, AT4G20880, AT3G06970, AT1G29870, CYP94B1, AT5G08480, AT3G21945, AKN2, AT5G57040, FLA3, FLA1, AT1G21300, ADK1,
AT4G04140, AT3G60318, AT1G80980, AT2G46192, P4H13, AT3G58800, AT1G78865, ASY2, AT3G22150, ALMT12, GH3.1, ORP3B, AT5G38290, AT2G20465, AT1G76240, AT1G70209, SCAB1, CLE9, CSTF77, AT1G09010, AT1G60910, AT5G56040, AT4G06614, AT1G12570, AT4G25310,
ALDH11A3, AT2G33300, AT2G45600, AT3G62840, AT4G32630, AT2G43890, AT2G44430, RECA1, AT2G05765, AT4G17140, AT3G25870, ATS2, AT2G10589, PUM13, AT4G34380, AT1G24440, AT3G20160, AT4G24610, AT3G05525, EXLB1, AT1G34044, IMPA-1, AT4G32272, GBF4, MYB10,
AT1G29110, AT1G23935, CPK7, RBL15, AT4G21700, AT2G15815, AT3G14480, MEB2, AT1G80040, DNMT2, EMB3123, TXND9, SAB, DRNL, AT5G67140, MYB100, NDA2, AT4G35370, IBS1, AT1G66300, AT2G39980, AT3G15140, CYP71B17, AT4G38660, LRP1,
SIG4, AT2G30105, RACK1C_AT, KEA3, AT4G22020, AT1G80700, AT3G14360, MAPKKK16, AT1G19040, PRMT7, SERK4, AT4G02930, HOS15, DEAR2, AT4G11730, AT5G27880, AT4G36610, OLEO1, AT1G09820, AT5G19930, AT5G22355, AT5G63120, AT5G07152, AT5G59830, AT5G10340,
AT5G54620, AT2G07510, ATL1F, AT5G17280, AT4G28550, AT5G14230, AT3G09030, TPPB, LACS3, AT3G21380, AT4G39050, AT2G10105, At17.1, STP14, BEH3, RBE, B ALPHA, AT5G65590, AT1G23240, AT3G28230, HSL2, AT3G54530, RPF3, AT1G11930, AT4G16680,
AT4G22400, AT1G52380, AT3G59310, AT5G51670, AT5G46710, AT2G05510, AT1G56520, AT4G06601, AT1G49230, AT2G39650, AT5G61560, MPK10, RDUF1, AT4G06612, AT2G09838, NAC074, AT5G67020, BLI, SNF7.1, FTSH8, MIR397a, AT2G09187, DELTA-TIP, AT2G04852, AT3G06019,
AT3G52530, AT3G30580, STK, AT2G32450, AT1G32670, LCR60, GLR3.5, GATA20, PLAT3, AT4G00160, AT4G18205, RIE1, AT5G43770, ACR3, BRM, AT4G06750, AT4G16748, AT3G52680, AT2G13170, ATMYC1, CLP2, AT5G56220, AT4G10740, NPC4, AT2G24330,
AT4G17790, AT5G16130, KCO6, ORG4, AT3G46375, SULTR4;2, AT2G12000, BBM, AT5G48050, SOM, AT4G14290, CYP78A8, AT5G49301, ABCB18, PIRL6, AT3G01085, AT1G72500, ZAR1, AT4G29415, ML2, AT5G45960, AT5G48710, LSH10, AT3G15115, AT1G55070,
PEN3, ABI4, CCB3, AT5G08300, NRT1.1, BSK1, AT1G76700, AT4G13050, HYH, PLDBETA1, TRM12, AT3G20200, AT2G30630, AT1G42430, AT1G35830, AT1G23750, AT2G06760, AT4G02425, PK1B, AT1G78040, LIG6, MAKR3, AT5G27550, AT3G49480, AT3G10986,
SKS6, AT5G35730, ALY1, POP4, AT4G13470, GSTU26, AT4G24600, scpl18, AT1G20680, AT4G06646, AT4G01810, AT1G76450, KUP11, AT4G28410, AT3G05858, CCR1, CIPK7, AT3G58030, AT1G79660, AT5G58900, IPT6, AT2G17280, NAC046, AT3G46382, AT3G18510,
AT1G64610, SOB5, AT4G39900, AT5G11990, DCL4, AT1G49060, AT1G03200, AT1G53770, AT1G68330, AT3G31510, TPL, AT5G02830, MGT3, AT5G32485, AT4G23870, XBCP3, AT1G32260, AT3G49796, NCBP, AT5G59480, AT1G66480, AT1G21490, AT5G28160, AT3G58180, AT5G63830,
AT1G76590, bZIP58, AT5G07910, AT4G17610, WCRKC2, AT1G75570, AT5G53150, AT3G62460, AT1G76350, AT4G09880, AT2G20453, AT1G09590, AT4G38225, AT2G12430, PSD3, AT4G08995, FAR8, PP2-A14, AT3G44175, MAPKKK9, ABI3, AT5G24740, AT2G23650, FIM5, EMB2773,
AT2G44510, FaTA, ATAN11, RIF10, AT3G29577, AT3G14160, AT3G33009, KAK, ACT12, CIPK3, AT1G15415, AT2G17160, AT4G36268, AT1G71080, SCN1, AT2G10450, AT1G15470, DND1, AT2G24130, AT3G14580, MYB19, AT2G28780, AT1G27330, AT4G30410, AT4G22513,
AtATG18a, AT5G13917, AT3G42431, AT4G07795, AT5G22545, AT4G24550, AT4G30072, AT3G08820, AT3G04010, AT5G66180, AT3G57700, AT5G47900, UMAMIT9, AT4G39750, AT1G79950, ASPG1, AT2G02730, ELF4-L4, AT1G77200, AT5G57950, AT4G16430, MEE39, AT2G21340, FAH1, AT2G45220,
Phox3, AT1G26920, AT3G56330, SYP71, AT4G17900, AT2G30830, AT5G65340, DGK7, AT5G13548, AT5G12460, AT3G21610, AT4G01260, AT1G48780, AT2G34190, AT4G07790, AT3G04920, AT4G17098, PIR121, AT1G29660, IAR4, AT3G25630, AT5G01849, AT1G58280, AT4G32440, RR2,
AT5G25490, AT1G65032, AT2G11610, AT1G05310, FRB1, AT1G48970, AT4G12780, FER1, AT3G50150, AT3G07565, AT3G42794, AT4G31210, SCL14, AT2G29605, AT3G05390, AT2G23820, AT2G23160, PIP5K1, AGP6, AT5G65000, AT1G22170, AT1G49990, Tic20-II, AT2G03000, AT2G41620,
AT4G01280, CASP5, AT5G66260, MAPKKK5, HMGS, AT1G55820, AT2G34355, AT4G27360, NF-YB8, AT5G18400, RALFL28, AT5G09540, AT4G16960, DMP7, AT1G70949, TMO6, WRKY13, AT5G39900, MEE13, AT5G46820, AT5G63960, AT5G32800, AT5G21535, AT2G43500, AT2G11440,
AT3G46960, AT2G23020, SWEET6, AT1G35625, HAM2, AT3G49720, AT4G26680, LTP4, AT3G13227, AT1G41755, AT4G22360, AT5G27930, TSC10A, AT3G07030, AT3G42180, SRO3, TPC1, AT1G49952, AT3G50010, AT5G19740, AT4G18282, CPC, SUVH4, AT1G67000, AT4G11375,
AT4G13285, AT4G22610, AT3G10470, GSTT2, AT1G45332, CSLC6, RR16, AT3G45480, AT2G02880, AT2G18180, AT1G47860, FCA, AT2G24350, AT5G53490, AT1G56670, AT3G02290, AT5G35995, TUB8, AT4G24025, ABCB17, AT4G16105, ATCHR12, AT5G10710, RUS6, AT4G38640,
FKD1, AT1G11362, AT1G11940, AT3G04170, PHT3;2, TBL7, AT2G33855, AT5G42730, AT5G50335, ERF4, AT5G57887, FRO6, AT1G35780, AT5G43820, AT5G56730, GYRA, AT4G12130, PP2AA2, SCPL43, AT2G02440, AT2G35570, AT3G17410, AT4G10470, AT5G21070, AT1G76480,
PKT3, CRK20, CMT3, AT4G12370, AT5G59210, TPPD, AT5G49525, AT4G29390, BFT, AT2G16594, MRN1, AT1G63040, EXT13, AT5G28300, AT3G50550, AT5G37476, AT4G11340, AT2G02630, AT2G14910, AT3G25240, AT5G10210, RALFL31, AT1G42980, AT5G25790, AL4,
AT1G65342, EXL2, AT1G71520, RLP3, CYP96A10, ABCE2, AT3G56790, AT5G45410, AT1G27890, PYL4, CPK28, SCAMP5, AT5G28765, RPB5E, ARFB1A, AT1G19550, AT2G24545, MCM8, GA2OX4, AT1G26680, AT5G10695, AT4G37100, AT1G54540, ADR1-L3, AT3G13335,
AT4G06547, emb1187, AT1G61097, AT1G24485, AT3G43826, AT2G30810, PNC1, AT3G09405, RKL1, AT3G48380, AT3G43460, INT3, AT3G51620, AT5G46875, AT5G38212, AT5G60150, AT1G16430, AT5G49950, KNAT1, AT5G62570, AT5G62970, AT5G62576, AT3G60260, AT4G23500, LEJ1,
EXPA19, AT2G30230, FKF1, AT5G04270, UGT74E2, GSTU23, AT5G63410, AT4G02580, AT4G30000, EXO, AT5G38910, AT5G55900, CYCB2;1, AT3G13310, AT2G27700, AT1G37037, AT4G24050, AT5G46195, AT1G49580, ABCC4, AT1G19240, AT3G45540, AT1G66690, PDE135, IAA15,
AT1G28640, AT1G70600, SCPL32, MYB65, PPOX, AT4G25835, AT3G07210, POLD2, AT1G52090, bZIP23, CRT1b, SPL1, AT4G34360, AT2G34150, AT5G04730, APG7, AT1G75510, AT5G28524, RAP2.4, AT4G26960, AT3G03610, THI2.2, AT2G32360, AT2G17010, AT1G51380,
AT2G30540, AT3G09960, DIC3, STY17, AT3G03880, AT2G28080, AT5G08580, AT5G07640, MAB1, VIP4, AT4G20340, UMAMIT32, AT5G28200, BPS1, SPA4, AT5G40460, MS2, WRI1, AT3G16280, AT5G56160, AT2G06690, AT2G01480, AT5G18980, AT5G28495, AT1G68710,
AT1G05030, AT1G28815, ASL15, HSL1, AT1G66930, AT1G46624, AT3G17152, AT2G23060, AT5G11930, AT1G11160, AT1G76530, AT4G09150, AT3G17110, FLA14, PUP18, AT3G20820, AT3G63230, AT4G03340, APG1, AT3G31317, AT3G61750, AT1G35790, AT5G41690, AT1G66440, AT5G11960,
RLP11, AT1G33330, AT1G51970, AT2G06930, AT5G38975, HR4, CYP704A2, MEF22, AT5G37610, AT5G35690, MYB31, AT2G34357, RPS13A, AT2G43310, AT3G16900, AT3G56680, WOL, AT5G28820, HIPP21, AT1G22330, AT5G43800, PD1, RGP5, AT2G04235, AT1G27030,
PAP3, AT4G30400, AT1G27285, AT1G21925, KAN, AT1G60783, AT2G06380, AT3G45775, AT2G17295, AT5G07760, UBC30, AT3G12130, MIR166e, AT4G24160, AT2G47530, AT1G62130, AT5G11490, GATA4, CLE17, AT3G19400, AT1G48290, MAA3, ISA1, AT1G42150, HB51,
AT4G07850, AT3G07200, AT2G22122, AT1G27100, AT3G27025, AT3G13000, CKS, AT4G07943, AT4G33550, SWEET1, AT2G17080, MIR863, ABCA2, AT1G75140, AT5G27140, CYP705A22, AT4G10540, AT4G04200, DIN4, AT5G65300, MIR778, CuAO1, AT2G16580, ABAP1, CRT1a,
AT2G14690, SMO2-2, RLP36, LEW1, AT5G50090, SK15, AT2G35910, RK2, CUE1, AT2G05120, MSRB8, GSTU14, AT4G14930, AT1G76965, AT3G04980, AT3G24130, TET13, AT5G15260, ABCG9, AT3G20980, CYP81D5, COI1, APTX, AT2G04063, AT5G27180,
AT5G35118, AT1G16260, AT4G22770, AT2G28090, MBD7, AT2G17760, AT3G11310, MIR390a, AT2G38710, TBL22, VEL3, AT5G27440, AT1G22010, AT5G51160, CYP71B33, ATK4, AT1G80810, AT2G42780, PHB4, PRXIIF, AT4G16540, AT5G58840, AAE16, AT1G15280, RMA1

Transcription factor: SPL9 (AT2G42200)
